Organism: Danio rerio
Source: Alliance of Genome Resources disease annotations
Evidence codes: IEA electronic annotation

Associated genes (5):
- glsl (glutaminase like): implicated via orthology, IEA based on Gls (Dme)
- glsb (glutaminase b): implicated via orthology, IEA based on GLS (Hsa), Gls (Dme)
- gls2a (glutaminase 2a (liver, mitochondrial)): implicated via orthology, IEA based on Gls (Dme)
- glsa (glutaminase a): implicated via orthology, IEA based on GLS (Hsa)
- gls2b (glutaminase 2b (liver, mitochondrial)): implicated via orthology, IEA based on Gls (Dme)

Disease: developmental and epileptic encephalopathy 71
A developmental and epileptic encephalopathy characterized by early neonatal refractory seizures, respiratory failure, structural brain abnormalities and cerebral edema, with death within weeks after birth that has material basis in homozygous or compound heterozygous mutation in GLS on chromosome 2q32.2.
Identifier: DOID:0112207
Synonyms: DEE71; early infantile epileptic encephalopathy 71; EIEE71; glutaminase deficiency with neonatal epileptic encephalopathy
Parent terms: is a early infantile epileptic encephalopathy; is a autosomal recessive disease; is a developmental and epileptic encephalopathy; is a neonatal respiratory failure
